regulation of adenylate cyclase-activating G protein-coupled receptor signaling pathway
Bos taurus, Gene Ontology annotations

Any process that modulates the frequency, rate or extent of an adenylate cyclase-activating G protein-coupled receptor signaling pathway.

Identifier: GO:0106070
Synonyms: regulation of adenylate cyclase-activating G-protein coupled receptor signaling pathway
Parent terms: is a regulation of G protein-coupled receptor signaling pathway
Regulates: regulates adenylate cyclase-activating G protein-coupled receptor signaling pathway
Child terms with annotated genes: positive regulation of adenylate cyclase-activating G protein-coupled receptor signaling pathway (4); negative regulation of adenylate cyclase-activating G protein-coupled receptor signaling pathway (9)
Aspect: biological process
Evidence codes: IBA biological aspect of ancestor

Genes annotated directly (1):
- MRAP (melanocortin 2 receptor accessory protein): involved in, IBA

Further genes annotated to more specific terms (12):
PRKCA, CRTC3, APLP1, POMC, ASIP, PDE2A, NOS1, AGRP, PDE3A, ATP2B4, MRAP2, MGRN1
